GO term: mitochondrial respirasome assembly
Species: Aspergillus nidulans FGSC A4
Database: Gene Ontology annotations
Description: The aggregation, arrangement and bonding together of respiratory enzyme complexes I, III and IV of the mitochondrial inner membrane to form a large supercomplex.
Identifier: GO:0097250
Synonyms: mitochondrial respiratory chain supercomplex assembly; mitochondrial respiratory supercomplex assembly
Parent terms: is a mitochondrion organization; is a mitochondrial respiratory chain complex assembly
Aspect: biological process
Evidence codes: IBA biological aspect of ancestor

Genes annotated directly (1):
- rcf1 (respiratory supercomplex assembly factor RCF1): involved in, IBA
